Organism: Mus musculus
Source: MSigDB 2026.2.Mm, GO biological process

Members (76):
Abcg2, Acvr1b, Adamts3, Adora2b, Ager, Arg1, Arrb2, Bmp4, Cbx8, Ccl2, Ccn2, Ciita, Col1a1, Col5a1, Creb3l1, Cygb, Cyp7a1, Ddr2, Dicer1, Emilin1, Eng, Ep300, Errfi1, F2, F2r,
Fn1, Fosl2, Gli2, Got1, Ihh, Il10, Il10ra, Il18, Il6, Il6ra, Inhba, Itga2, Klf15, Larp6, Ltbp1, Mkx, Mrtfa, Myb, Notch1, Nppc, Nr1h4, P3h3, P3h4, Pdgfb, Pdgfrb,
Plod1, Plod2, Plod3, Ppard, Pparg, Prdx5, Rap1a, Rapgef3, Rcn3, Rgcc, Scx, Serpinb7, Serpine1, Serpinf2, Serpinh1, Suco, Tgfb1, Tgfb3, Tmem131, Tnfrsf12a, Tram2, Trappc8, Ucn, Uts2, Vim,
Wnt4

Gene set: GOBP_COLLAGEN_BIOSYNTHETIC_PROCESS
collagen biosynthetic process
Exact source: GO:0032964
